# Woolly hair syndrome

Organism: Homo sapiens
Source: Enrichr library Rare Diseases AutoRIF Gene Lists
Set type: genes associated with a disease
Resource: https://amp.pharm.mssm.edu/geneshot/

Genes (17):
ANG, BRAF, CDH3, CSK, DSG2, DSP, KANK2, KRT71, KRT74, LIPH, LPAR6, MAPRE1, MARS1, NCOA2, NCOA3, SRC, VDR
